microRNA set: ATP binding (GO:0005524)
Species: Rattus norvegicus
Database: miEAA, GO Annotations indirect mature

microRNAs (23):
rno-miR-542-3p rno-miR-130a-3p rno-miR-30e-5p rno-miR-143-3p rno-miR-215 rno-miR-17-5p rno-miR-30b-5p rno-miR-350 rno-miR-290 rno-miR-30c-5p rno-miR-133a-3p rno-miR-1-3p rno-miR-382-5p rno-miR-24-3p rno-miR-292-5p rno-miR-378a-5p rno-miR-30a-5p rno-miR-27a-3p rno-miR-378a-3p rno-miR-9a-3p rno-miR-375-3p rno-miR-199a-5p rno-miR-129-5p
